Dementia
Homo sapiens, Harmonizome dataset ClinVar Gene-Phenotype Associations 2025

An acquired organic mental disorder with loss of intellectual abilities of sufficient severity to interfere with social or occupational functioning. The dysfunction is multifaceted and involves memory, behavior, personality, judgment, attention, spatial relations, language, abstract thought, and other executive functions. The intellectual decline is usually progressive, and initially spares the level of consciousness. (Experimental Factor Ontology, EFO_0003862)

Link: http://www.omim.org/entry/615501
Set type: phenotype
Association: gene-phenotype associations by crowd-sourced curation
Measurement: genetic association by literature curation

Genes (7):
- DNMT1 (DNA methyltransferase 1)
- GBA1 (glucosylceramidase beta 1)
- GBE1 (1,4-alpha-glucan branching enzyme 1)
- GPHN (gephyrin)
- MAPT (microtubule associated protein tau)
- MRE11 (MRE11 double strand break repair nuclease)
- PSEN1 (presenilin 1)
